Ovis aries: curated Gene Ontology annotations (part 2 of 7)
Source: UniProt-GOA
Evidence codes: EXP inferred from experiment; IDA direct assay; IEP expression pattern; IMP mutant phenotype; IPI physical interaction; ISA sequence alignment; ISS sequence or structural similarity; NAS non-traceable author statement; ND no data; TAS traceable author statement

myofibril (cellular component, GO:0030016)
- CAPN3: located in, ISS
- B5AFM5: located in, ISS

myosin filament (cellular component, GO:0032982)
- ACTG2: located in, ISS

neuron projection (cellular component, GO:0043005)
- GRP: located in, ISS

neuronal dense core vesicle (cellular component, GO:0098992)
- NPY: located in, ISS

nuclear body (cellular component, GO:0016604)
- MYC: located in, ISS

nuclear envelope (cellular component, GO:0005635)
- ALOX5AP (Arachidonate 5-lipoxygenase-activating protein): located in, ISS
- DNASE1: located in, ISS

nuclear inner membrane (cellular component, GO:0005637)
- PTGS2: located in, ISS

nuclear matrix (cellular component, GO:0016363)
- CFL1: located in, ISS
- VIM: located in, ISS

nuclear membrane (cellular component, GO:0031965)
- PTGDS: located in, ISS
- ALOX5AP: located in, ISS
- AQP1: located in, ISS
- B2MVY4: located in, ISS

nuclear outer membrane (cellular component, GO:0005640)
- PTGS2: located in, ISS

nuclear speck (cellular component, GO:0016607)
- CSNK1A1: located in, ISS
- SRY: located in, ISS
- NR3C1: located in, ISS

nucleolus (cellular component, GO:0005730)
- TP53: located in, ISS
- NUDT16: located in, ISS
- MYC: located in, ISS
- CAPN3: located in, ISS
- STAT1: located in, ISS

nucleoplasm (cellular component, GO:0005654)
- MYC: located in, ISS

nucleosome (cellular component, GO:0000786)
- TNP1: part of, ISS

nucleus (cellular component, GO:0005634)
- MT2A: located in, ISS
- B8QHP7: located in, ISS
- MT1B: located in, ISS
- SFN: located in, ISS
- CRYAA: located in, ISS
- TP53: located in, ISS
- SHMT1: located in, ISS
- THRA: located in, ISS
- MT3: located in, ISS
- CFTR: located in, ISS
- POU1F1 (Pituitary-specific positive transcription factor 1): located in, ISS
- ESR1 (Estrogen receptor): located in, ISS
- FGF-10: located in, ISS
- NUDT16: located in, ISS
- MYC: located in, ISS
- CRHBP: located in, ISS
- PRKACA: located in, ISS
- TGFB1: located in, ISS
- CAPN3: located in, ISS
- MT1A: located in, ISS
- NR1D1: located in, ISS
- SRY: located in, ISS
- CENPB (Major centromere autoantigen B): located in, ISS
- Q9MYX6: located in, ISS
- BHLHE40: located in, ISS
- CRYAB: located in, ISS
- FGF2: located in, ISS
- SOD1: located in, ISS
- rpl23a (Large ribosomal subunit protein uL23): located in, ISS
- MT1C: located in, ISS
- MAPKAP1: located in, ISS
- AQP1: located in, ISS
- ACTB: located in, ISS
- D3U1G0 (Homeobox domain-containing protein): located in, ISS
- B2MVY4: located in, ISS
- TNP1: located in, ISS
- STAT1: located in, ISS
- ZGPAT (Zinc finger CCCH-type with G patch domain-containing protein): located in, ISS
- B5AFM5: located in, ISS
- YWHAE: located in, ISS
- IL1A: located in, ISS
- GAPDH: located in, ISS
- NR3C1: located in, ISS
- ESR2 (Estrogen receptor beta): located in, ISS
- MYOD1 (Myoblast determination protein 1): located in, ISS; located in, ISS PMID:11711431
- APP: located in, ISS
- Fbxl21: located in, ISS
- CLU: located in, ISS
- PTHLH: located in, ISS
- FEN1 (Flap endonuclease 1): located in, ISS
- MYD88: located in, ISS
- STAT5A: located in, ISS
- CIB1: located in, ISS
- TFAP2A (Transcription factor AP-2-alpha): located in, ISS
- pax2: located in, ISS
- ZFP36: located in, ISS

pericentric heterochromatin (cellular component, GO:0005721)
- CENPC: located in, ISS

perikaryon (cellular component, GO:0043204)
- CRHBP: located in, ISS
- NPPA: located in, ISS
- APP: located in, ISS
- SLC2A3: located in, ISS
- CIB1: located in, ISS

perinuclear endoplasmic reticulum lumen (cellular component, GO:0099020)
- CLU: located in, ISS

perinuclear region of cytoplasm (cellular component, GO:0048471)
- MT3: located in, ISS
- AANAT: located in, ISS
- PRKACA: located in, ISS
- INHBB (Inhibin beta B chain): located in, ISS
- HYAL2: located in, ISS
- CAV2: located in, ISS PMID:18081315

photoreceptor disc membrane (cellular component, GO:0097381)
- RHO: located in, ISS

photoreceptor inner segment (cellular component, GO:0001917)
- CIB2: located in, ISS
- SLC2A1: located in, ISS

photoreceptor inner segment membrane (cellular component, GO:0060342)
- RHO: located in, ISS

photoreceptor outer segment (cellular component, GO:0001750)
- CIB2: located in, ISS

photoreceptor outer segment membrane (cellular component, GO:0042622)
- RHO: located in, ISS

pi-body (cellular component, GO:0071546)
- ASZ1 (Ankyrin repeat, SAM and basic leucine zipper domain-containing protein 1): located in, ISS

plasma membrane (cellular component, GO:0005886)
- CCR9 (C-C chemokine receptor type 9): located in, ISS
- SELP (P-selectin): located in, ISS
- SLC34A1: located in, ISS
- LPL: located in, ISS
- CRHR1 (Corticotropin-releasing hormone receptor 1): located in, ISS
- m6p/igf2r (MRH domain-containing protein): located in, ISS
- TRHR (Thyrotropin-releasing hormone receptor): located in, ISS
- AQP2: located in, ISS
- AGTR1 (Type-1 angiotensin II receptor): located in, ISS
- FSHR: located in, IDA PMID:9364440; located in, ISS; located in, IDA PMID:10527886
- TSHR: located in, ISS
- CFTR: located in, ISS
- PTGER3 (Prostaglandin E2 receptor EP3 subtype): located in, ISS
- AQP5: located in, ISS
- FGF-10: located in, ISS
- PRKACA: located in, ISS
- LHCGR (Lutropin-choriogonadotropic hormone receptor): located in, ISS
- ACVR2A (Activin receptor type-2A): located in, ISS; is active in, ISS
- ITGB6: located in, ISS
- CAPN3: located in, ISS
- ACTB: located in, ISS
- MC2R (Adrenocorticotropic hormone receptor): located in, ISS
- GJB2: located in, ISS
- AGTR2 (Type-2 angiotensin II receptor): located in, ISS
- KITLG: located in, ISS
- PRNP: located in, ISS
- SCNN1B: located in, ISS
- CD3E (T-cell surface glycoprotein CD3 epsilon chain): located in, ISS
- HYAL2: located in, ISS
- IFNAR2 (Interferon alpha/beta receptor 2): located in, ISS
- VDAC1: located in, ISS
- SLC2A1: located in, ISS
- GJA8: located in, IDA PMID:30542154
- CA2: located in, ISS
- SLC14A1: located in, ISS
- ADRB1: located in, ISS
- DPEP1: located in, ISS
- ADORA3 (Adenosine receptor A3): located in, ISS
- LPAR1: located in, ISS
- ITGB2: located in, ISS
- MAPKAP1: located in, ISS
- AQP1: located in, ISS
- MIP: located in, EXP PMID:15141214; located in, EXP PMID:15351655; located in, EXP PMID:23893133
- SLC26A2: located in, ISS
- CAV1: located in, ISS
- SLC2A5: located in, ISS
- B5AFM5: located in, ISS
- CD247: located in, ISS; located in, ISA PMID:9469409
- CXCR4: located in, ISS
- APP: located in, ISS
- SLC2A3: located in, ISS
- ITGB1: located in, ISS
- GJA3: located in, IDA PMID:30542154
- DIO3: located in, ISS
- CD1D: located in, ISS
- ATP1A1: located in, ISS; is active in, ISS
- CD59: located in, ISS; is active in, ISS
- VIM: located in, ISS
- OXTR (Oxytocin receptor): located in, ISS
- MC1R (Melanocyte-stimulating hormone receptor): located in, ISS
- ATP1B1: located in, ISS
- PRND: located in, ISS
- IFNAR1: located in, ISS
- RHO: located in, ISS
- CIB1: located in, ISS
- GHR: located in, ISS
- RPSA: located in, ISS
- GPR50 (Melatonin-related receptor): located in, ISS

plasma membrane raft (cellular component, GO:0044853)
- CAV2: located in, ISS PMID:15569306

pore complex (cellular component, GO:0046930)
- Q9MZS6: part of, ISS

protein-DNA complex (cellular component, GO:0032993)
- pax2: part of, ISS

protein-containing complex (cellular component, GO:0032991)
- CAPN3: part of, ISS
- CRYAB: part of, ISS
- ACTB: part of, ISS
- B5AFM5: part of, ISS
- SORD: part of, TAS PMID:15649778
- pax2: part of, ISS

proton-transporting ATP synthase complex (cellular component, GO:0045259)
- MT-ATP8 (ATP synthase F(0) complex subunit 8): part of, ISS
- MT-ATP6 (ATP synthase F(0) complex subunit a): part of, ISS
- ATP5MC1 (ATP synthase F(0) complex subunit C1, mitochondrial): part of, ISS

recycling endosome (cellular component, GO:0055037)
- APP: located in, ISS
- ITGB1: located in, ISS

recycling endosome membrane (cellular component, GO:0055038)
- CFTR: located in, ISS

respiratory chain complex I (cellular component, GO:0045271)
- MT-ND4L: part of, ISS

respiratory chain complex II (succinate dehydrogenase) (cellular component, GO:0045273)
- SDHD: part of, ISS

respiratory chain complex IV (cellular component, GO:0045277)
- MT-CO2: part of, ISS
- MT-CO1: part of, ISS
- MT-CO3: part of, ISS

ribonucleoprotein complex (cellular component, GO:1990904)
- ZFP36: part of, ISS

ribosome (cellular component, GO:0005840)
- RPS26: part of, ISS

rough endoplasmic reticulum (cellular component, GO:0005791)
- PTGDS: located in, ISS
- RPS26: located in, ISS

sarcolemma (cellular component, GO:0042383)
- AQP1: located in, ISS

sarcoplasm (cellular component, GO:0016528)
- MB (Myoglobin): located in, ISS

secondary lysosome (cellular component, GO:0005767)
- CRHBP: located in, ISS

secretory granule (cellular component, GO:0030141)
- CRHBP: located in, ISS

secretory granule lumen (cellular component, GO:0034774)
- GRP: located in, ISS

signaling receptor complex (cellular component, GO:0043235)
- FSHR: part of, ISS
- ADRB3 (Beta-3 adrenergic receptor): part of, ISS

sodium channel complex (cellular component, GO:0034706)
- SCNN1B: part of, ISS

sperm flagellum (cellular component, GO:0036126)
- PRKACA: located in, ISS

sperm midpiece (cellular component, GO:0097225)
- PRKACA: located in, ISS
- DEFB1: located in, ISS

spindle (cellular component, GO:0005819)
- MYC: located in, ISS
- CSNK1A1: located in, ISS

stereocilium (cellular component, GO:0032420)
- CIB2: located in, ISS

synapse (cellular component, GO:0045202)
- ALDH1A1: located in, ISS

synaptic vesicle (cellular component, GO:0008021)
- MT3: located in, ISS

trans-Golgi network (cellular component, GO:0005802)
- ARL1: located in, ISS

trans-Golgi network membrane (cellular component, GO:0032588)
- ATP7B (Copper-transporting ATPase 2): located in, ISS

transcription regulator complex (cellular component, GO:0005667)
- D3U1G0: part of, ISS
- MYOD1: part of, ISS

vacuolar proton-transporting V-type ATPase, V0 domain (cellular component, GO:0000220)
- ATP6V0C: part of, ISS

varicosity (cellular component, GO:0043196)
- CRHBP: located in, ISS

very-low-density lipoprotein particle (cellular component, GO:0034361)
- APOE: part of, ISS

zymogen granule (cellular component, GO:0042588)
- DNASE1: located in, ISS

1,4-alpha-oligoglucan phosphorylase activity (molecular function, GO:0004645)
- PYGL (Glycogen phosphorylase, liver form): enables, ISS
- PYGM (Glycogen phosphorylase, muscle form): enables, ISS

1-acylglycerol-3-phosphate O-acyltransferase activity (molecular function, GO:0003841)
- AGPAT1: enables, ISS

11-cis retinal binding (molecular function, GO:0005502)
- RHO: enables, ISS

14-3-3 protein binding (molecular function, GO:0071889)
- ZFP36: enables, ISS

2 iron, 2 sulfur cluster binding (molecular function, GO:0051537)
- FDX1: enables, ISS

3-deoxyglucosone dehydrogenase (NAD+) activity (molecular function, GO:0106373)
- ALDH1A1: enables, ISS

5'-(N(7)-methylguanosine 5'-triphospho)-[mRNA] hydrolase activity (molecular function, GO:0140933)
- NUDT16: enables, ISS

6-phosphofructokinase activity (molecular function, GO:0003872)
- Q7M3F7 (6-phosphofructokinase): enables, IDA PMID:3157684

7-beta-hydroxysteroid dehydrogenase (NADP+) activity (molecular function, GO:0047022)
- HSD11B2 (11-beta-hydroxysteroid dehydrogenase type 2): enables, ISS (has input 7beta-hydroxycholesterol; has output 7-ketocholesterol; part of positive regulation of smoothened signaling pathway)

A2-type glycerophospholipase activity (molecular function, GO:0004623)
- PLA2G1B: enables, ISS

AMP binding (molecular function, GO:0016208)
- FBP1: enables, ISS

ATP citrate synthase activity (molecular function, GO:0003878)
- ACLY: enables, ISS

ATP hydrolysis activity (molecular function, GO:0016887)
- CFTR: enables, ISS
- ACTB: enables, ISS

ATP-dependent DNA/DNA annealing activity (molecular function, GO:0036310)
- TP53: enables, ISS

BMP receptor activity (molecular function, GO:0098821)
- ACVR2A: enables, ISS

C-X-C motif chemokine 12 receptor activity (molecular function, GO:0038147)
- CXCR4: enables, ISS

CCR6 chemokine receptor binding (molecular function, GO:0031731)
- DEFB1: enables, ISS

CXCR3 chemokine receptor binding (molecular function, GO:0048248)
- PF4 (Platelet factor 4): enables, ISS

D-glucose binding (molecular function, GO:0005536)
- SLC2A3: enables, ISS

D-glucose transmembrane transporter activity (molecular function, GO:0055056)
- SLC2A1: enables, ISS
- SLC2A3: enables, ISS

D-glucose:sodium symporter activity (molecular function, GO:0005412)
- SLC5A1: enables, ISS

D-mannose binding (molecular function, GO:0005537)
- CLN5: enables, ISS
- ACR (Acrosin): enables, ISS

D-xylulose reductase activity (molecular function, GO:0046526)
- SORD: enables, EXP PMID:1459146

D1 dopamine receptor binding (molecular function, GO:0031748)
- CAV2: enables, ISS PMID:15569306

DNA binding (molecular function, GO:0003677)
- TP53: enables, ISS
- MYC: enables, ISS
- Q6VAC1 (Peroxisome proliferator activated receptor gamma coactivator-1): enables, ISS
- TNP1: enables, ISS
- MYOD1: contributes to, ISS
- STAT5A: enables, ISS
- pax2: enables, ISS

DNA-binding transcription activator activity (molecular function, GO:0001216)
- MYOD1: enables, ISS

DNA-binding transcription activator activity, RNA polymerase II-specific (molecular function, GO:0001228)
- TFAP2A: enables, ISS

DNA-binding transcription factor activity (molecular function, GO:0003700)
- Q9MYX6: enables, ISS
- D3U1G0: enables, ISS
- ZGPAT: enables, ISS
- NR3C1: enables, ISS
- MYOD1: enables, ISS

DNA-binding transcription factor activity, RNA polymerase II-specific (molecular function, GO:0000981)
- TP53: enables, ISS
- POU1F1: enables, ISS
- MYC: enables, ISS
- STAT1: enables, ISS
- STAT5A: enables, ISS
- TFAP2A: enables, ISS

DNA-binding transcription factor binding (molecular function, GO:0140297)
- Q9MYX6: enables, ISS
- PSIP1: enables, ISS

DNA-binding transcription repressor activity, RNA polymerase II-specific (molecular function, GO:0001227)
- BHLHE40: enables, ISS
- TFAP2A: enables, ISS

E-box binding (molecular function, GO:0070888)
- MYC: enables, ISS
- NR1D1: enables, ISS
- BHLHE40: enables, ISS
- MYOD1: enables, ISS

G protein activity (molecular function, GO:0003925)
- ADRB3: enables, ISS

G protein-coupled adenosine receptor activity (molecular function, GO:0001609)
- ADORA3: enables, IDA PMID:39511145; enables, ISS

G protein-coupled photoreceptor activity (molecular function, GO:0008020)
- RHO: enables, ISS

GDP binding (molecular function, GO:0019003)
- UCP1: enables, IDA PMID:26038550

GPI anchor binding (molecular function, GO:0034235)
- DPEP1: enables, ISS

GTP binding (molecular function, GO:0005525)
- ARL1: enables, ISS

GTPase activity (molecular function, GO:0003924)
- ARL1: enables, ISS

Hsp70 protein binding (molecular function, GO:0030544)
- CYP1A1: enables, ISS

Hsp90 protein binding (molecular function, GO:0051879)
- CYP1A1: enables, ISS

IDP phosphatase activity (molecular function, GO:1990003)
- NUDT16: enables, ISS

L-alanine transmembrane transporter activity (molecular function, GO:0015180)
- SFXN1: enables, ISS

L-allo-threonine aldolase activity (molecular function, GO:0008732)
- SHMT1: enables, ISS

L-iditol 2-dehydrogenase (NAD+) activity (molecular function, GO:0003939)
- SORD: enables, EXP PMID:1459146; enables, TAS PMID:15649778; enables, IDA PMID:18074158

L-isoleucine:2-oxoglutarate transaminase activity (molecular function, GO:0052656)
- BCAT1: enables, ISS

L-leucine:2-oxoglutarate transaminase activity (molecular function, GO:0052654)
- BCAT1: enables, ISS

L-serine transmembrane transporter activity (molecular function, GO:0015194)
- SFXN1: enables, ISS

L-valine:2-oxoglutarate transaminase activity (molecular function, GO:0052655)
- BCAT1: enables, ISS

NAD binding (molecular function, GO:0051287)
- ALDH1A1: enables, ISS PMID:12693930
- SORD: enables, TAS PMID:15649778

NADH dehydrogenase (ubiquinone) activity (molecular function, GO:0008137)
- MT-ND2: enables, ISS
- MT-ND3: enables, ISS
- MT-ND5: enables, ISS
- MT-ND4: enables, ISS
- MT-ND4L: enables, ISS
- MT-ND6: enables, ISS

P-type monovalent copper transporter activity (molecular function, GO:0140581)
- ATP7B: enables, ISS

P-type sodium:potassium-exchanging transporter activity (molecular function, GO:0005391)
- ATP1A1: enables, ISS

RNA NAD+-cap (NAD+-forming) hydrolase activity (molecular function, GO:0110152)
- NUDT16: enables, ISS

RNA polymerase II cis-regulatory region sequence-specific DNA binding (molecular function, GO:0000978)
- TP53: enables, ISS
- TFAP2A: enables, ISS

RNA polymerase binding (molecular function, GO:0070063)
- ZFP36: enables, ISS

S100 protein binding (molecular function, GO:0044548)
- FGF1: enables, ISS

SH2 domain binding (molecular function, GO:0042169)
- SQSTM1 (Sequestosome-1): enables, ISS

SMAD binding (molecular function, GO:0046332)
- Q9MYX6: enables, ISS

TORC2 complex binding (molecular function, GO:1904841)
- rpl23a: enables, ISS

acetaldehyde dehydrogenase (NAD+) activity (molecular function, GO:0140087)
- ALDH1A1: enables, ISS

acetyl-CoA carboxylase activity (molecular function, GO:0003989)
- ACACA: enables, ISS

acetylcholinesterase activity (molecular function, GO:0003990)
- BCHE (Cholinesterase): enables, ISS

actin filament binding (molecular function, GO:0051015)
- CFL1: enables, ISS

activin receptor activity (molecular function, GO:0017002)
- ACVR2A: enables, ISS

aldehyde dehydrogenase (NAD+) activity (molecular function, GO:0004029)
- ALDH1A1: enables, IDA PMID:26373694

amidase activity (molecular function, GO:0004040)
- ACR: enables, ISS

aminobutyraldehyde dehydrogenase (NAD+) activity (molecular function, GO:0019145)
- ALDH1A1: enables, ISS

ammonium channel activity (molecular function, GO:0008519)
- AQP1: enables, ISS

amyloid-beta binding (molecular function, GO:0001540)
- TGFB2: enables, ISS

angiotensin type I receptor activity (molecular function, GO:0001596)
- AGTR1: enables, ISS

angiotensin type II receptor activity (molecular function, GO:0004945)
- AGTR2: enables, ISS

arachidonate binding (molecular function, GO:0050544)
- ALOX5AP: enables, ISS

aralkylamine N-acetyltransferase activity (molecular function, GO:0004059)
- AANAT: enables, IDA PMID:11336675; enables, EXP PMID:11884405; enables, EXP PMID:10319816

aspartic-type endopeptidase activity (molecular function, GO:0004190)
- REN: enables, ISS

bHLH transcription factor binding (molecular function, GO:0043425)
- MYOD1: enables, ISS

benzaldehyde dehydrogenase (NAD+) activity (molecular function, GO:0018479)
- ALDH1A1: enables, ISS

beta-adrenergic receptor activity (molecular function, GO:0004939)
- ADRB3: enables, ISS

beta-glucosidase activity (molecular function, GO:0008422)
- LCT: enables, IDA (has input quercetin 3-O-beta-D-glucopyranoside(1-)) PMID:12594539; enables, IDA (has input CHEBI:187902) PMID:12594539; enables, IDA (has input CHEBI:169942) PMID:12594539

beta-lactamase activity (molecular function, GO:0008800)
- DPEP1: enables, ISS

beta1-adrenergic receptor activity (molecular function, GO:0004940)
- ADRB1: enables, ISS

beta3-adrenergic receptor activity (molecular function, GO:0015052)
- ADRB3: enables, ISS

bicarbonate transmembrane transporter activity (molecular function, GO:0015106)
- CFTR: enables, ISS

bile acid binding (molecular function, GO:0032052)
- PLA2G1B: enables, ISS

bis(monoacylglycero)phosphate synthase activity (molecular function, GO:0160121)
- CLN5: enables, ISS

cAMP-dependent protein kinase activity (molecular function, GO:0004691)
- PRKACA: enables, ISS

cadmium ion binding (molecular function, GO:0046870)
- MT3: enables, ISS PMID:16601975

calcium ion binding (molecular function, GO:0005509)
- SELP: enables, ISS
- CIB2: enables, ISS
- F9: enables, ISS
- CAPN3: enables, ISS
- GJB2: enables, ISS
- CIB4 (Calcium and integrin-binding family member 4): enables, ISS
- B5AFM5: enables, ISS
- CALM2 (Calmodulin): enables, ISS

calcium-dependent cysteine-type endopeptidase activity (molecular function, GO:0004198)
- CAPN3: enables, ISS

calmodulin binding (molecular function, GO:0005516)
- MIP: enables, ISS

carbon dioxide transmembrane transporter activity (molecular function, GO:0035379)
- AQP1: enables, ISS

carbonate dehydratase activity (molecular function, GO:0004089)
- CA2: enables, ISS
- CA11 (Carbonic anhydrase-related protein 11): NOT enables, NAS PMID:9878252
- CA6 (Carbonic anhydrase 6): enables, ISS
- CA1: enables, ISS

cardiolipin binding (molecular function, GO:1901612)
- UCP1: enables, IDA PMID:26038550

catalytic activity (molecular function, GO:0003824)
- CAPN3: enables, ISS
- B5AFM5: enables, ISS

cell adhesion mediator activity (molecular function, GO:0098631)
- MIP: enables, ISS

cellobiose glucosidase activity (molecular function, GO:0080079)
- LCT: enables, ISS

chemoattractant activity (molecular function, GO:0042056)
- FGF-10: enables, ISS

chitin binding (molecular function, GO:0008061)
- CHI3L1: enables, ISS

chloride channel activity (molecular function, GO:0005254)
- CFTR: enables, ISS

chloride channel inhibitor activity (molecular function, GO:0019869)
- CFTR: enables, ISS

chloride transmembrane transporter activity (molecular function, GO:0015108)
- CFTR: enables, ISS

cholesterol monooxygenase (side-chain-cleaving) activity (molecular function, GO:0008386)
- CYP11A1: enables, ISS

cholesterol transfer activity (molecular function, GO:0120020)
- STAR: enables, ISS

cholinesterase activity (molecular function, GO:0004104)
- BCHE: enables, ISS

chromatin binding (molecular function, GO:0003682)
- PSIP1: enables, ISS
- MYOD1: enables, ISS
- TFAP2A: enables, ISS

cis-regulatory region sequence-specific DNA binding (molecular function, GO:0000987)
- pax2: enables, ISS

cobalt ion binding (molecular function, GO:0050897)
- NUDT16: enables, ISS

copper ion binding (molecular function, GO:0005507)
- TP53: enables, ISS
- MT3: enables, ISS
- PRNP: enables, ISS
- IL1A: enables, ISS
- PRND: enables, ISS

coreceptor activity (molecular function, GO:0015026)
- ITGB6: enables, ISS

corticotrophin-releasing factor receptor activity (molecular function, GO:0015056)
- CRHR1: enables, ISS

corticotropin receptor activity (molecular function, GO:0004978)
- MC5R (Melanocortin receptor 5): enables, ISS

corticotropin-releasing hormone binding (molecular function, GO:0051424)
- CRHBP: enables, ISS

cyanamide hydratase activity (molecular function, GO:0018820)
- CA2: enables, ISS
- CA1: enables, ISS

cysteine-type endopeptidase activity (molecular function, GO:0004197)
- CTSL: enables, ISS
- CTSB: enables, ISS

cysteine-type peptidase activity (molecular function, GO:0008234)
- CAPN3: enables, ISS
- B5AFM5: enables, ISS

cytochrome-c oxidase activity (molecular function, GO:0004129)
- MT-CO2: enables, ISS; contributes to, ISS
- MT-CO1: enables, ISS; contributes to, ISS
- MT-CO3: enables, ISS

cytokine activity (molecular function, GO:0005125)
- IL3: enables, ISS
- TGFB1: enables, ISS PMID:26572508
- IL7: enables, ISS
- INHBA: enables, ISS
- CSF2: enables, ISS
- TIMP1: enables, ISS

dIDP phosphatase activity (molecular function, GO:0097383)
- NUDT16: enables, ISS

dITP diphosphatase activity (molecular function, GO:0035870)
- NUDT16: enables, ISS

deoxyribonuclease I activity (molecular function, GO:0004530)
- DNASE1: enables, ISS

digestive hormone activity (molecular function, GO:0046659)
- SCT: enables, ISS

dipeptidase activity (molecular function, GO:0016805)
- DPEP1: enables, IDA PMID:8054366

dopachrome isomerase activity (molecular function, GO:0004167)
- MIF: enables, ISS

double-stranded DNA binding (molecular function, GO:0003690)
- Q9MYX6: enables, ISS

double-stranded telomeric DNA binding (molecular function, GO:0003691)
- Q9MYX6: enables, ISS

electron transfer activity (molecular function, GO:0009055)
- FDX1: enables, ISS

endopeptidase activity (molecular function, GO:0004175)
- F9: enables, ISS
- CTSL: enables, ISS
- CTSB: enables, ISS

enterobactin binding (molecular function, GO:1903981)
- ALB (Albumin): enables, ISS

enzyme activator activity (molecular function, GO:0008047)
- ARL1: enables, ISS

enzyme binding (molecular function, GO:0019899)
- HACD1: enables, ISS

enzyme-substrate adaptor activity (molecular function, GO:0140767)
- MAPKAP1: enables, ISS

epidermal growth factor receptor binding (molecular function, GO:0005154)
- TGFA (Protransforming growth factor alpha): enables, ISS

erythropoietin receptor binding (molecular function, GO:0005128)
- EPO (Erythropoietin): enables, ISS

estrogen 16-alpha-hydroxylase activity (molecular function, GO:0101020)
- CYP1A1: enables, ISS

estrogen 2-hydroxylase activity (molecular function, GO:0101021)
- CYP1A1: enables, ISS

extracellular matrix structural constituent (molecular function, GO:0005201)
- Collagen type I trimer: enables, NAS PMID:29853175

ferroxidase activity (molecular function, GO:0004322)
- CP: enables, ISS
- FTH1: enables, ISS

fibroblast growth factor receptor binding (molecular function, GO:0005104)
- FGF-10: enables, ISS
- FGF1: enables, ISS

follicle-stimulating hormone activity (molecular function, GO:0016913)
- FSHB: enables, ISS
- CGA: enables, ISS

follicle-stimulating hormone receptor activity (molecular function, GO:0004963)
- FSHR: enables, IMP PMID:9364440; enables, ISS; enables, IMP PMID:10527886

fructose 1,6-bisphosphate 1-phosphatase activity (molecular function, GO:0042132)
- FBP1: enables, ISS

fructose transmembrane transporter activity (molecular function, GO:0005353)
- SLC2A5: enables, ISS
- SLC2A3: NOT enables, ISS

fructose-1-phosphate aldolase activity (molecular function, GO:0061609)
- ALDOB (Fructose-bisphosphate aldolase B): enables, ISS

fructose-bisphosphate aldolase activity (molecular function, GO:0004332)
- ALDOB: enables, ISS

fucose binding (molecular function, GO:0042806)
- ACR: enables, ISS

galactose transmembrane transporter activity (molecular function, GO:0005354)
- SLC2A3: enables, ISS

galactose:sodium symporter activity (molecular function, GO:0015371)
- SLC5A1: enables, ISS

galactosylceramidase activity (molecular function, GO:0004336)
- LCT: enables, ISS (has input beta-D-galactosyl-(1<->1')-N-hexadecanoylsphinganine); enables, ISS (has input N-(hexadecanoyl)-beta-D-galactosylsphingosine)

gap junction channel activity (molecular function, GO:0005243)
- GJB2: enables, ISS
- GJA8: enables, ISS

gap junction hemi-channel activity (molecular function, GO:0055077)
- GJA3: enables, ISS

ghrelin receptor binding (molecular function, GO:0031768)
- GHRL: enables, ISS

glucose-6-phosphatase activity (molecular function, GO:0004346)
- A7UIY9 (Somatotropin): enables, IMP (occurs in liver) PMID:15804508

glucosylceramidase activity (molecular function, GO:0004348)
- LCT: enables, ISS (has input beta-D-glucosyl-(1<->1')-N-hexadecanoylsphinganine); enables, ISS (has input beta-D-glucosyl-N-hexadecanoylsphingosine)

glutathione peroxidase activity (molecular function, GO:0004602)
- CP: enables, ISS

glyceraldehyde-3-phosphate dehydrogenase (NAD+) (phosphorylating) activity (molecular function, GO:0004365)
- GAPDH: enables, ISS

glycerol transmembrane transporter activity (molecular function, GO:0015168)
- AQP1: enables, ISS

glycerophospholipid phospholipase A1 activity (molecular function, GO:0008970)
- LPL: enables, ISS

glycine hydroxymethyltransferase activity (molecular function, GO:0004372)
- SHMT1: enables, IDA PMID:7607226; enables, ISS

glycogen phosphorylase activity (molecular function, GO:0008184)
- PYGM: enables, ISS

growth factor activity (molecular function, GO:0008083)
- FGF-10: enables, ISS
- IL7: enables, ISS
- FGF1: enables, ISS
- TGFA: enables, ISS
- PDGFB: enables, ISS

growth hormone-releasing hormone activity (molecular function, GO:0016608)
- GHRL: enables, ISS
